Organism: Mus musculus
Source: miEAA, NPInter mature

microRNAs (8):
- mmu-miR-143-3p
- mmu-miR-187-3p
- mmu-miR-292a-5p
- mmu-miR-323-3p
- mmu-miR-376b-3p
- mmu-miR-378a-3p
- mmu-miR-490-3p
- mmu-miR-96-5p

microRNA set: NONMMUG042680
